Transcription factor: Nr3c1 (nuclear receptor subfamily 3, group C, member 1) (part 1 of 5)
Species: Mus musculus
Database: TFLink, small- and large-scale evidence

Targets (17844):
Clec4a4, Rab36, Acvr1, Ndufs6, Pofut1, Fam167b, Zfp706, Wnt10a, Aptx, Nkx2-2, Traj6, Rragb, Adamts20, Nfya, Spink13, Prune2, Uba2, A030005K14Rik, Mtnd1, Tmem63c, Slc26a8, Nrxn2, Krtap13-20, Srrt, Cp,
Or55b3, Nrdc, Slc2a13, Ipo5, Ntmt2, Bnc1, BC030500, Gm57858, Vmn1r40, Vwc2, Armh4, Gipc1, Trac, Rgs12, Noto, Tlr8, Cypt14-ps, Fstl3, Ano10, Slc23a4, Fhip2b, Pa2g4, Mgat4c, Mex3b, Olfm2,
Cbr2, Plppr4, Lman1l, Icam4, Srsf5, Slc35e3, Dach1, Ttll11, Btbd19, Tuba3a, Mrpl13, Arhgap5, Eif3h, Scfd2, Trappc6a, Rdh14, Cyth3, Camta2, Kcmf1, Ddx23, Tbc1d31, Vip, Tmem184c, Acy3, AI182371,
Esp1, Dync1li1, Scp2, Ebf1, Hpd, Or5o1, Fmo1, Ankrd40cl, Prnp, Lipc, Gpr82, Efcab8, Rbbp8nl, Nrarp, Dlk2, Tom1l1, Tmem35b, Wdr13, 4933430I17Rik, Pum3, Psme4, Riok3, Tas2r102, Tuba1b, Kat2a,
Tspo, Rplp2, Fundc2b, Actl6b, Rgs16, Cacng4, Slc5a8, Mettl17, Luzp1, Myadm, Vstm2l, Chrna1, Ppbp, Paqr4, Dmbt1, Rbpjl, Pter, Pir, Xpo6, Rbis, Rab12, Abcb10, Bola3, Or5p56, Sltm,
Ndufaf7, Tnfrsf14, Dcp1a, Poglut2, Scarf1, Tubg2, Dhrs7b, Psmg2, Fdx1, Vwa5b1, Pold2, Trappc2l, Zfp36l1, Ces1a, Brwd3, Asah1, Ly6h, Agbl3, Kank3, Hgsnat, Trp53, Trdj2, St8sia3, Ttc41, Erg28,
Clasrp, Mdga1, Ube2r2, Adam15, Prkab2, Pdyn, Vmn2r18, Mbtps1, Ackr5, Gm4792, Ermp1, Sdcbp, Zfp597, Dnm1l, Cdin1, Ran, Gm10717, Kcnd3, Trdv2-2, Cmtr2, Wnt5a, Epha10, Cap1, Senp5, Psd3,
Trim65, Ptpa, Abca2, Dld, Ing2, Urm1, Arhgap26, Dnah7b, Large2, Dmtn, Uap1l1, Edrf1, Eif3g, Psmc6, Slc6a11, Vps36, Commd7, Fam53b, Zc3h8, Cxxc4, Arl14, Sfr1, H3c1, Mprip, Ppp1r12a,
Rasd2, Ccdc28b, Slc13a5, Dlk1, Stpg2, Nlrc5, Cd160, Slc4a4, Fras1, Trit1, Icmt, Spon1, Vwa5b2, Chmp7, Drc4, Ccdc175, Banp, Adipoq, Rplp0, Adamts3, Cdkn2b, Mlec, Cysrt1, Orc6, Gm3476,
Bglap3, Acnat1, Rnase10, Hmg20a, Ifit2, Zmynd15, Elac2, Trav7-3, Ccl17, Pbld1, Hspg2, Bicdl2, Fastkd1, Pfkfb2, Pgrmc1, Eif2b2, B4galt6, Itprip, Smim18, Parp9, Gm3752, Nsg1, Tubb3, Spata13, Insl6,
Hoxd3, Alad, Wdr35, Orai1, Npcd, Hpse, Hexim1, Arl14ep, Npffr2, Ankrd34c, Rpf2, Gm14406, Btf3l4, Drg2, Gsr, Dgat2, Or8a1b, Foxa2, Ddx3x, Mettl24, Dchs1, Ttc39a, Sh2d6, Aopep, Timm29,
Aqr, Terf2ip, Armcx4, Mgll, Fga, Ceacam10, Dnal1, Aplf, Tcf3, Mmp28, Slc13a4, Hipk3, Ltv1, Nek10, S100a2, Psenen, Mtnd3, Cldn22, Ercc4, Dennd4a, Tent4b, Arhgef1, Fas, Klhl13, Aldh7a1,
Ccl9, Shmt1, Cep43, Wfdc8, Dlec1, Dstyk, Otud7a, Nherf1, Arhgef17, Isoc2a, Csnk2a2, Akap6, Mtx1, Nsfl1c, Hip1, Cma2, Tspan6, Cfap70, Ifitm2, Scrt1, Sncaip, Wnt7a, Ro60, Oca2, Sema4a,
Pcmtd1, Gdpd3, Ltbr, Snca, Pthlh, Rgn, Med25, Pex11g, Sympk, Kcnt2, Fhl3, Tmem98, Mrgpra3, Mtch1, Cdh26, Ptpn9, Foxa1, Prickle1, Elp4, Irf2bp2, Lyg1, Trp53rkb, Psen2, Abca5, H1f1,
Or10ak8, Nr4a1, Sis, Emd, Ssb, Llph, Rhpn1, Invs, Tmem147, Cnnm3, Cep295nl, Gas2l3, Dcun1d5, Gnat1, Rnf19a, Gata4, Psmd6, Daxx, Srd5a2, Ttc1, Zmat3, Piga, Tldc2, Grin2a, Samd10,
Etv5, Sppl2a, Gm43638, Cyp2d22, Slc25a5, Fbxo44, Pi16, Klhl8, Paf1, Tlr4, Sf3a3, Arl6, Tac1, Sgcg, Mpzl1, Gpatch3, Tmprss12, Dmrta1, Alg1, Zfp217, Tnf, Zpld1, Usp9x, Paics, Gm10642,
Chat, Efcab3, Slc9a8, Diaph1, Hacd1, P3h2, Psmd5, B4galnt3, Hao1, Arid4b, Myo15a, Selenom, Mlycd, Krtap20-24, Ttc12, Slc49a3, Rtl9, Isl1, 4930596D02Rik, Cttnbp2, Slc12a2, Ola1, H2-Ob, Igsf21, Glyatl3,
Neurl3, Cpm, Hyls1, Adam7, Or8g2, Mapk4, Pebp1, Cpox, Coxfa4l2, Grina, Rnaseh2b, Prss3b, Zfp688, Kbtbd4, Slc10a3, Prb1a, Efna3, Dtna, Shd, Zdhhc9, Asb15, Mfsd12, Tbca, Krt23, Ttf1,
D630039A03Rik, Meltf, Snx17, Ercc3, Kalrn, Pianp, Ptpn5, Gm42906, Sap30l, Fkbp4, Exoc3l4, Ube3b, Bhlhe40, Pknox2, Bicdl1, Rxra, Naglu, Hpn, Rbm22, Cox6c, Hepacam2, Pard3, Trap1, Fhad1, Naa10,
Ubxn2b, Rsph3b, Gtf3c4, Ttpa, Csnk1d, Spef1, Dnajb4, Col9a1, Pbx2, Taf9b, Qprt, Fxyd4, Trappc3, Ces2g, Lrguk, Kcp, Asb1, Irgm1, Noxo1, Cldn24, Or8b12b, Dazap1, Tmco5a, Il34, C1rb,
Rbp1, Ackr1, Trak2, Cenpl, Emp2, Nid1, Zfp1003, Acad8, Lmnb2, Npff, Ubxn2a, Spef2, Rgs7, Dnttip1, Uba52, Il21r, Auts2, P4htm, Tifa, Lcor, Il15ra, Gm9747, Cldn34c1, Zfp653, Gnpda2,
Mgmt, Srsf3, Tbc1d10b, Asb11, Lrrc63, Ap1s1, Mcf2, Iglc3, Syngr2, Erich6, Ppp1r42, Cacna2d4, Rbp4, Kcnj5, Cdc123, Vps13d, Klhl41, Eaf2, 4930404H24Rik, Sfmbt1, Tex22, P4ha2, Sparc, Plxna2, Calcb,
Nbr1, Mlf1, Gpr165, Arap3, Fbxl4, Bmyc, Gm20390, CK137956, 4933407L21Rik, Nle1, Snx3, H2ac7, Ddb1, Klc2, Abcc4, Ndufb6, Wipf3, Mindy4, Prss36, Rnf212, Atp2b1, Septin14, Tm2d3, BC029722, Gapdhs,
Ssc4d, Ap1s3, H2ac12, Cbfa2t3, Gjc3, Tbc1d14, Abca3, Or2y12, Gm29394, Gpr45, Zfp747, Ist1, Ipp, Slc38a4, Osbp2, Pcolce2, Rab34, Tmem106a, Saysd1, Lpar1, Rufy2, Wbp1l, Cxcl3, Mettl1, Adck5,
Endod1, Zfp84, Pla2g4f, Pcbp2, Dll4, 7530416G11Rik, Cd55b, Or6x1, Tsn, Defb38, Otud6b, Zfp526, Ptpn3, Ptprk, Sspn, Zbtb2, Rpl35, Gne, Calhm6, Efhd1, Pilra, Cox10, Rnf149, Slc17a1, Mapk1,
Cops8, Plau, Mrpl43, Lrrc58, Zfp709, Usp1, Ilf2, Krtap1-4, Tbx21, Sds, Ppp1r3c, Ppp1r12c, Camkmt, Tent4a, Cct4, Cd1d1, Entr1, Abi2, Vstm4, Dhrs3, Abca1, Zkscan14, Or51f2, Sh3bp5, Tpsab1,
Mettl8, Izumo4, Rtn3, Hoxd1, Apod, Reg3a, Cfap300, Hyal1, Oas1g, Tnrc6a, Slc25a30, Rap2a, Xpo7, Txnrd1, Nlk, Zfp819, Prdm2, Folr1, Aldh3b1, Rps6kb2, Ddx43, Tlcd3a, Tmprss11g, Zranb1, Rpl30,
1700020L13Rik, Zfp846, Bik, Lypd6b, Lingo3, Ttc6, Siah1a, Fmo5, Rsl1d1, Plaa, Cyp4a32, Arb2a, Hcar2, Dclk2, Tyw3, Flt1, Rp1, Rnf7l, Gm21985, Cyfip2, Sall3, Nat8f7, Insyn1, Zfhx4, Tlx3,
Slc10a7, Pcdh17, Dcaf1, Cacnb2, Itgb6, Zbtb18, Or10g1, Exoc3l2, Mnat1, Gm44503, Fam50a, Wfdc12, Slc12a4, Rasl11b, Nsun6, Pgm1, Prdm5, Lrfn5, Prodh2, Ddx24, 9430015G10Rik, Ttk, Zmat1, Anp32a, Fam20a,
Mcam, Styx, Ggcx, Dach2, Cnot3, Il18rap, Efnb3, Baalc, Syt13, Tbx19, Ddah1, Mypn, Gap43, Crocc, Smg9, As3mt, Or6c70, Gm3636, Phxr4, Rnf41, Zfp541, Hdac8, Tmem72, Rufy4, Atp7b,
Fgf8, Tbl1x, Sh3glb2, Nktr, Enho, Wnt8a, Pias4, Sult1c1, Zfyve26, Pla2g12b, Txnl1, Ddx31, Cox4i1, Entpd3, Hltf, Pdia3, Fpgt, Arhgap39, Mettl21e, Plin3, Mrps23, Hjurp, Egr2, Med12, Smad3,
Trappc6b, Rab20, Rfpl4b, Spns2, Crb2, Slc25a31, Cep152, Cracr2a, Utrn, Kbtbd13, Ndufaf4, Cfp, Hint3, Or2aj4, Slc16a4, Pef1, Gtpbp1, Cd70, Tcf23, Kif7, Spdye4c, Gm3411, Tef, Ndufa3, Kif13a,
Bicd2, Kctd4, Ano5, Hoxa6, Zc2hc1a, Vav1, Fut2, Stim2, Nkd2, Gpld1, Osbpl3, Lcn6, Dera, Pgls, Gnl3, Map1a, Rbm19, Fbxo25, Il1r1, Dync1i1, H2-T13, Kcnb1, Hadhb, Jade3, Repin1,
Pls3, Psmc3, St3gal1, Sun2, Plxdc2, Itgav, Trbj2-3, Kbtbd6, Krtap5-5, Magi2, Mrps10, Naip2, Plekhg3, S100a7a, Gnb4, Nxph2, Mbd6, Egfl8, Cryba1, Xaf1, Ccdc196, Ehd2, Bmi1, Myt1l, E030018B13Rik,
Casq1, B230217C12Rik, Pigo, Max, Dop1a, Atxn10, Apol6, Srpk1, Tmem278, Nsun7, Gm27021, Col20a1, Slc37a3, Strada, Pfdn5, Arhgef19, Alkal1, Vezf1, Mpp4, Vmn1r238, Cyp2u1, Pcdhgb7, 1700018F24Rik, Rbm3, Tmem176a,
Cenpm, Hdac11, Nup133, Macrod1, Cdh23, Galr1, Tmc2, Padi3, 9230109A22Rik, Macf1, Il3ra, Chmp6, Gdf10, Fam171b, Ttc9b, Ces2h, Cmtm2a, Pigf, Paxx, Naif1, Tsga10ip, Jmjd6, Meak7, Piwil4, Wdr62,
Btg3, Dab2, Oxct2b, Rtn4r, Lzts1, Tfec, Gabarap, Phxr2, Coprs, Ldlrad4, Iglj1, Pcdhb5, Rad9b, H2ac25, Ankrd50, Zfp58, Eya2, Tsga10, Nif3l1, Mre11a, Ntng1, Rhox13, Lrrtm3, Sytl4, Sbno1,
Sag, Sertm1, Il17rb, Mefv, Kctd2, Edem2, Dkk2, Klf3, Gm38303, Or8h6, Pacsin1, Ggt5, Gm10754, Smlr1, Vamp2, Or2v2, Chst4, Gm28269, Krt84, Cldn5, Rps13, Mrpl22, Mief1, Or14j4, B3gnt9,
Scube3, Eva1c, Slc2a10, Nxt1, Pstpip2, Tmem238l, Cd207, Msx2, Itga10, Col1a1, Trex1, Traf2, Ndufab1, Sp2, Birc6, Pcdhb8, Phf1, Ahdc1, Nae1, Tespa1, Otub2, Fgd5, Lrrc30, Tmem140, Csrnp3,
Tefm, Entpd6, Dynlt4, Crebzf, Timd4, Stx17, Slc17a3, Glg1, Gm10722, Slc47a1, Fkbp3, Suds3, Epb41, Cdc20b, Syngap1, Tnfsf13, Babam2, Psd2, Calcrl, Gdpd5, Senp1, Spag6, Lcn5, Pla2g12a, Fam174b,
Pinx1, Serpinf1, Fbxo32, Rims3, Rmdn2, Kcnh7, Zdhhc12, Tgm2, Ccdc91, Xcr1, Rtn4rl1, Fgfbp1, Dap3, Amotl1, Ergic1, Agfg2, Scn5a, Foxo6, Rbm10, Arl6ip6, Capn13, Tmsb15b1, Ehd4, Washc3, Zcchc17,
Sfrp1, Zcchc18, Bin1, Prss23, Tfr2, Stk24, Gm7489, Tmem135, Sp7, Vmn1r8, Rlf, Stard8, Jaml, Scamp3, Osbpl11, Irf2bpl, Ndufaf8, Atic, Eif2d, Clec4a2, Gng12, Zbtb41, Ighmbp2, Hnf1b, Tbx20,
Psmd4, Lrrc49, Tm4sf1, Slc6a18, Egflam, Slc25a46, Tpm2, Cptp, Fundc1, Fnta, Ddhd2, Farp2, Npdc1, Mib2, Clec12a, Zc3h7a, Mc2r, Galnt17, Vstm5, Tmem9, Prrg4, Ipmk, Ube2j1, D830039M14Rik, Lhx1,
Lrrfip1, Spire2, Pik3ca, Pttg1, Ube2z, Cep55, Ndufv1, Gstt1, Pxt1, Exoc8, Gpc2, Usp38, Clpb, Nfe2l3, Speer4f2, Slc7a2, Rbm48, Slc5a10, Cd52, Ehbp1, Ccdc47, Tnnt3, Map6d1, Tas2r104, Sgms1,
Smok3c, Strip1, Scin, Rpl6, Pigm, Arpc1b, Kbtbd3, Adarb1, Rab3c, Zbp1, Eno4, Akr7a5, Nudt17, Bcl2a1c, Anxa8, Rap1b, Rcc1l, Dynll2, Med27, Btnl10, Nagpa, Gpr171, Ikbkb, Igfbp5, Pitpnm3,
Ank2, Tspan11, Plpp2, Or9e1, Sorbs1, Pof1b, Vmn2r17, Prox1, Sugt1, Ifitm3, Bap1, Sdc4, Slc29a1, Kif3a, Abcb11, Tpm3, Gtf2f2, Kif21b, Recql4, Pbxip1, Cimip5, Gin1, Pigu, Plekhg4, Mob3b,
Ubr5, Blvra, Nell1, Asb3, Fam76a, Pacrgl, Golm2, Ppih, Cacna1g, Gm3739, Fra10ac1, Hbq1a, Rab39b, Map4, Txk, Gm12185, Serpinb1c, Endog, Asic3, Chadl, Nqo2, Pot1a, Pcyox1, D630044L22Rik, Smpd1,
Ap3m1, Gtf2e1, Cpne8, Ppt1, Slamf1, Fam3d, Spag7, Pigc, Gabra3, Afg2a, Gcat, Zfp738, Sycp2l, Stk4, Mup20, Map2k1, Fmr1, Rgs10, Adam32, Emc6, Hmces, Virma, Maea, Tnrc6c, Cyp3a13,
Ube2q1, Onecut2, Or5an9, Glyat, Foxl2, Ibtk, Gm7168, Orai2, Slc60a2b, St8sia4, Apobr, Unc5a, Trim45, Clec1a, Six3, Lgals9, Kiaa0895, App, Mef2b, Elk4, Dnaja1, Clec2g, Fbxo39, Sec63, Atxn7l1,
Hs6st2, Plxnb3, Cdv3, Ugt3a2, Ankrd22, Csgalnact2, Ptpre, 9830107B12Rik, Evi2b, Erlin1, Tkt, Fbxw9, Fto, Slc52a2, Trim34a, Tnfaip6, Elac1, Ubn1, Rtn4, Rtn1, Thsd1, Cebpd, Gemin8, Slc44a4, Wif1,
Pheta1, Zfp467, Angpt4, Edil3, Zar1, Arhgap30, Bckdhb, Mus81, Ugt8a, Parg, Enpp1, Clasp1, Prss55, Tiprl, Gsta3, Fzd3, Pla2g6, Ahsa2, Mapk10, Psmc1, Dnajb13, Taf7, Dusp19, Ocstamp, Ppcdc,
Elovl7, Rpl34, Chst5, Nde1, Tab3, Smarcb1, Rc3h2, Fbxw8, Emp3, Dennd5b, Mrps34, Paqr6, Or2z9, Rbm15, Nrm, Mcf2l, Chd2, Garin5a, Hnrnpab, Bhlhb9, Etl4, Nrl, Zdhhc11, Usp12, Uqcc1,
Stra8, Mmab, Klf7, Eif2s2, Dennd1c, Adh6b, Zfp1006, Unkl, Tulp2, Zfp358, Nhsl2, Raph1, Cdc42bpg, Ism2, Klhl11, Foxm1, Trbv19, Ppa1, Osbpl9, Dsc3, Cept1, Adam22, Rp9, F830045P16Rik, Crb1,
Ndufb7, Phtf2, Guk1, Rfc3, Atosb, Cr2, Zfp26, Fndc3b, Dscam, Vsig10l, Abca15, Ermardl1, Scara5, Sfxn4, Mtmr2, A4gnt, Cspg5, Dad1, Rnase12, Spink1, Ripor1, Rab3d, Nit1, Upk1a, Slc25a47,
Ctnnd1, Prrt4, Zswim2, Usp32, Hdac10, Zdhhc3, Tshz1, Oas1c, 2610008E11Rik, Rpp21, Tulp3, Hamp, Gm10337, Kbtbd2, Gnpda1, Hmgn5, Itgbl1, Gm2237, Zfp82, Rpl22, Itih1, Ofd1, Zxdc, Ptma, Tardbp,
Drd4, Rundc3b, Upf1, Dgki, Krtap4-1, Gm28041, Cbr1, Ccz1, Pla1a, Susd6, Traj23, Fam184b, Liat1, Tbc1d5, Tpd52, Igf2bp2, Msantd1, Card11, Srxn1, Stag3, Suco, Czib, Zmynd8, Zkscan1, Itga5,
Gnpat, Pglyrp1, Ppat, Idh2, Lpar3, Rnmt, Prtg, Zbtb3, Lhfpl2, Brms1, Or9i2, Adrb1, Panx1, Pole3, Myo5c, Aph1a, Flot1, Slc45a3, Mettl21c, Vwa3a, Mcm7, C2cd4d, Siglec15, Prelp, Rab5if,
Zfp287, Dctn4, Smim1, Gm37240, Rin2, Tdrd3, Smyd1, Timm44, Ndufb4, Igfbpl1, Pcdhb21, Ctse, Ptf1a, Trim25, Stox1, Gm7276, Rrp8, Palmd, Cacna1f, Clstn1, Angptl8, Fmod, Deptor, E2f3, Nr4a3,
Zic4, Ift27, Tfcp2l1, Tacc3, Rtl8c, Sox5, Taldo1, Pno1, Egln2, Gnb1, Ccnb2, Slc29a4, Efs, Fam221a, Ficd, Cdk5rap2, Capn2, Fgd4, Rnf13, Hspb1, Rprm, Sh3bp5l, Cgas, Fign, Rpl35a,
E130114P18Rik, Dck, Zbed6, Eml2, Wnt10b, Zc3hc1, Alg10, Scn3b, Dnm2, Cltc, Tap2, Or5ac23, B4galnt1, Fabp9, Kiz, Cylc2, Acyp1, Vps41, Uqcrq, Krtap14, Kctd6, Mrps6, Fnbp4, Scn3a, Dnai3,
Xtbd1, Zfp423, Il33, Ankrd49, Kdm4c, Top2b, Ror2, Ttc36, Vps52, Frmd5, Dclre1b, Nfx1, Lrrc25, Mical2, Ifi213, Samtor, Slc1a2, Pik3r1, A330017A19Rik, Or13a28, A930009A15Rik, Mr1, Gm3252, Atp6v1g3, Foxred2,
Anapc10, 2310022A10Rik, Zfx, Cbln1, Esr2, Hoxd9, Gas2l1, Pik3r4, Mx2, Chst7, Sdr9c7, Itga1, Clpx, Lefty2, Pbp2, Rer1, Prkrip1, Pdcd7, Krtap5-21, Gtf2h3, Hlx, Rab33b, Tmem53, Tenm3, Pccb,
Hoxa11, Slc10a6, Mpig6b, Gm6133, Snx29, Pax3, Slc30a3, Or5p50, Hsp90b1, Cd28, Cyp4x1, Zscan20, Ddx59, Naa80, Cabcoco1, Plekhm1, Serpina1c, C1qc, Dock7, Set, Nsrp1, Dock3, Ablim1, A130057D12Rik, Mapkapk5,
Pde4b, Nudcd2, Gopc, Pign, Sema4f, Clic5, Arl8b, Txlna, Thumpd3, Prss59, Tmed6, Myd88, Stag1, Clec11a, Thbd, Gm28042, Ugt1a5, Pnp2, Rxfp3, Polr2a, Gpn2, Idh1, Leng9, Hmgb3, Fgf18,
Fam229b, Stk16, Rex1bd, Dus3l, Serpinb1b, Rabgap1, Hace1, Slu7, Soat2, Atrn, Vps4b, Sstr4, Cdca3, Lingo1, D130043K22Rik, Vhl, Ahrr, Ndufaf1, Med20, Hycc2, Rnf44, Orc2, Medag, Cyp4a14, Efnb2,
Tnfrsf18, Usp36, Gss, Eif3l, Chd5, Rps27l, Ulk3, Spaar, Trim80, Cebpb, Ighv2-9, Bet1, A730015C16Rik, Esyt1, Dync2h1, Eef1e1, Gabarapl1, Nudt21, Hrh2, Glt6d2, Eda, Npat, Yae1d1, Cd46, Klhl35,
Rint1, P2ry2, Trim3, Vmn1r31, Ablim3, Pcdh11x, Sh3yl1, Kif20a, Klk5, Twnk, Frmd3, Gm11992, Tsr3, Cdc42se1, Triobp, Lepr, Ttbk1, Tgfb2, Trim44, Cltb, Vti1b, Spsb4, Tmem209, Cntn4, Manf,
Hoxc6, Camkk1, Wfs1, Eya3, Apol9b, Pigz, Gm29427, Nwd1, Pacsin3, Ulk2, Rigi, Resf1, Scgb1a1, Me2, Gm10384, Dimt1, St7, Rims4, Fip1l1, Zfp558, Synpo2l, Atp4b, Nrxn3, Mcm3ap, Zbtb25,
Runx1t1, Pcdh12, Cltrn, Dgkh, Ap1m1, Trbv2, Ngly1, Rab4b, Rpl7l1, Gm4707, Cabp2, Ckap4, Inpp4a, Caskin1, Spin4, Helq, Myl12b, P2ry4, Or6c6b, Tmem25, Romo1, Twsg1, Fitm2, Or4c127, Cdk10,
Gm9758, Col9a2, Kcnj2, Fus, Creld2, Gpr173, Xpa, Chaf1b, Gmpr2, Ropn1, Rergl, Fbxl12, Pabpc4, Limd2, Cetn3, Kcnj16, Acsl6, Hck, Gatad1, Rgr, Ocel1, Gm1587, Amer1, Matn4, Fam3b,
Zfp972, Prex2, Ighv1-54, Gli3, Ylpm1, Kcnk15, Dock8, Zfp111, Elovl1, Mtnd2, Mtch2, G430095P16Rik, Grik4, Cnih2, Cmc1, Rwdd4a, Ppp3r1, Epsti1, Bmp3, Cadm3, Kcng4, Prcp, Cirsr, Cbln2, Defb50,
Ezh2, Vps37a, Gadd45g, Alox15, Gm10699, Gpatch4, H2-T10, Cycs, Casp3, Hgf, Tradd, Mpi, Sfxn1, Taf1c, Edaradd, Cyp27b1, Kif1c, Fmn2, Qki, Mad2l2, Sgsh, Th, Strbp, Hspa9, Themis,
Dhx35, Eipr1, Zfp820, Glis2, Hspb8, Kel, F2rl3, Rogdi, Arnt, Sfi1, Irs3, Morn4, Setd1b, Mknk1, Slc44a3, Ano8, Fam229a, Ager, Ythdc1, Psmg4, Dmp1, Fam193a, Myo1c, Rps3a1, Tars3,
Or8g21, Tmem45a, Hey2, Stt3b, Rasa4, Polr3h, Rnf123, Tax1bp1, Neurog1, Cnr1, H3c2, 4930550C14Rik, Il17ra, Vps29, Tomm40, Pus7l, Cnnm2, Msx1, Raet1d, Or5ac24, Mybphl, Ppp1r36, Scnn1b, Gm14443, Pygm,
Efna4, Apoc1, Lgalsl, Trav23, Yipf3, Nobox, Ppp2r1a, Clu, Fbxw2, Runx2, Ankle2, Dnaaf6, Nnat, Mkx, Niban1, Ralbp1, Nat8f4, Treh, Ogg1, Mapk12, Emc2, Hhex, Slc45a1, Rgs4, Mmp8,
Hivep2, Cep170, Gatad2b, Uchl1, Nckipsd, Gm10643, Trim9, Tmem120a, Igbp1, Gm21738, Tenm1, Arid5b, Drap1, Dut, Derl1, Kat8, Ddx10, Traj5, Dnaaf3, Rasl11a, 9030624G23Rik, Foxe1, Ninl, Ttc33, Gm11077,
Cndp1, Naxe, Ssu2, Magi1, Dlgap1, Uvrag, Gba1, Ark2c, Per3, Tspan17, Nudt4, Tcn2, Sdccag8, Polr1has, Zdhhc5, Cat, Rfwd3, Timm22, Btc, Eif4ebp1, Kif19b, Traf7, Ifi205, Adamts17, Trpv2,
Gabrb3, Nxt2, Nhs, Nipal3, Or5b109, Cdc45, Slc48a1, Or1j19, Fbxw10, Mafg, Mta2, Pi4k2b, Adamtsl1, Plxnd1, Ppwd1, Slc25a44, Dhx33, Zfp236, Cflar, Cbl, Pfdn4, Arc, Cers3, Kcnh1, Slc38a10,
Or6c205, Rmi2, Wwc2, Or8b54, Atox1, Hdc, Slc7a15, St3gal6, Usp8, Mall, Nfyc, Slc25a33, Cenpb, Barhl1, Fndc7, Rfx8, Mrgpra4, Zfp763, Bpifb9b, Vwc2l, Plekhg2, Pabpn1, 4930432M17Rik, Erc2, Mansc1,
Gltpd2, Tnfrsf13b, Npy5r, Tbc1d10a, Med8, Arid3a, Cabs1, Ecrg4, 2200002D01Rik, Kif11, Or52a5, Bbs4, Igkv14-100, Ltb, Vangl2, Gm12689, Ccng1, Ptger3, Stard5, Itpr3, Ccnc, Igkv10-95, Gpatch8, Epn3, Dus2,
Fam236f, Agtrap, Akip1, Cfap46, Ces1e, Klhdc8a, Cfap20dc, Pde4a, Zfyve27, Ranbp6, H2az2, Hsd17b6, Esp34, Pkp4, Cnbp, Snx18, Slc30a7, Fndc10, Slc61a1, Mob3a, Csdc2, Fbp1, Piwil2, Naaa, Ccdc78,
Foxp4, Gal3st3, Rundc1, Fosb, Aspm, Mcoln3, Cep112, Spns3, Zfp619, Iffo2, Nrp1, Dgkz, Rasef, Zfp292, Fam53c, Creb3, Nme1, Acot13, Crim1, P2rx3, Tec, Myo18a, Cd302, Eif4g1, Klra2,
9230112D13Rik, Zfp930, Ak7, Gm5464, Ido2, Pak1, Slc41a2, Tomm34, Gskip, Tmem260, Or5d39, Bpifa6, Ltn1, Mymk, Clasp2, Krt78, Pcgf6, Fam241b, Klhl38, Mars2, Ehd1, Trbj2-7, Or11h6, Shroom2, Rap1gap2,
Farp1, Snrnp35, Foxo1, Paqr7, Hnrnpll, Lilra5, Trdmt1, Lrig1, Maco1, Hdac9, Krtap19-3, Adnp, 4921504E06Rik, Acbd3, Cd63, Hmga1, Polm, Lrrn4, Foxb2, Thpo, Fgf23, Cpt1b, Tlr2, Necab2, Parp14,
Dact2, Rpp38, Eefsec, Dio3, Ndufaf6, Surf1, Mndal, Ddi2, Lair1, Esrrb, Serf1, Nr2f1, Ckap2, Ptbp2, Zfp944, Gpr4, Grid1, Osgep, Tescl, Plekho2, Trpm1, Adamts5, U2surp, Cntd1, H2bc21,
Slc25a39, Tbc1d23, Efna5, Igkv10-96, Mturn, Ms4a1, Sgca, Brsk2, Htr2a, Arhgap19, Rsph6a, Il36rn, Igfbp4, Spaca5, Taf5, Spag8, Top2a, Vopp1, Cox5a, 3110001I22Rik, E230025N22Rik, Kyat3, Ska3, Ttc21a, Wnt9b,
Large1, Rad52, Csl, Fam53a, Uggt1, Otog, Get1, H2-Q7, Or4p23, Clec5a, Cntln, Dctn1, Aipl1, Phf10, Sema5a, Pofut4, Rbmxl1, Psg20, Adgre1, Cyp11b2, Slc40a1, Emx1, Slc25a28, Pisd, Gm3248,
Teddm2, Crispld1, Ctla2b, Fer1l6, Asgr2, Dnajc7, Gm27029, Slx4ip, St3gal5, Ktn1, Calm3, Prps2, Reps1, Ltbp2, Casp8, Slc31a2, Gm8439, Ufsp2, Usp11, Doc2a, Ccs, Zc2hc1c, Cux2, Ppm1k, Lin7c,
Vps13c, Wdr31, Tnfrsf10b, Actn3, Pkp3, Slc36a1, Cldn2, Mcrip1, Isl2, Rpl39l, Pcdhga10, Zbtb49, Ccdc3, Ints11, Hoxa9, Otub1, Atp1b1, Apob, Ranbp17, Ppia, Egr4, Spata1, Abcg2, Ufd1, Gm11096,
Hs6st1, Gpr146, Dennd2b, Nfyb, Lars2, Grpel1, Cd84, Dlat, Bcl3, Tomm20l, Spata18, Taf12, Cyb561a3, Rasl10b, Peg12, Lrrtm2, Rpl26, Setmar, Albfm1, Vgll2, Podnl1, Mfap3l, Smim11, Rb1, Nudt14,
N4bp2l2, Spcs3, Ptgir, Zc4h2, Kdm4d, Eif2ak2, Ptk7, Txnl4a, Nomo1, Galc, Copg1, Ldb2, Pdgfc, Yipf4, Fbl, Ccdc157, Ms4a4c, Sh2d4a, H2bc27, Slco4a1, Tma16, Lig1, Cplx1, Dpp6, Misfa,
Lynx1, Tdrd1, Grm2, Nlrp4a, Mapk8ip1, Lipm, Eif3c, Lhx4, Usp50, Gcnt7, Nrbp1, Agxt2, Atg101, Lsm7, Eif5a2, Itga3, Pde6d, Slc35d1, Fkbp1a, Cyb5b, Irf4, Wrnip1, Mcemp1, Med16, Fgf2,
Fars2, Krtap1-5, Dyrk3, Pnma1, Rgs5, Ccrl2, Gsta2, Or52p2, Tom1l2, Copz1, Acer3, Ddx17, Olfml2a, Arhgdib, Prr16, Lif, Tnxb, Nxf1, Ccdc88b, Cpb2, Vsig1, Nedd9, Nap1l1, Cys1, Scd1,
Plg, Gpm6a, Colgalt2, Cstf2, Plk4, Snapin, Ccdc150, Slc38a1, Mkrn3, Pla2g4a, Zfp451, Zfp961, Traj15, Ccdc74a, Igkv12-44, Traf3ip2, Prkd2, Lmf2, Iqcf3, Ankdd1a, Or4k38, Tnni2, Ak1, Prmt6, Erbb3,
Sphk1, Chd1l, Zfp444, Nkx6-2, Acacb, Col27a1, 4930563M21Rik, Top3b, Ccdc185, Mthfr, Camp, Psma2, Bcl6, Adam28, Fn3k, Nup43, Ddx11, Prrg1, Tmem167, Cemip, Ptpn1, Abl2, Il1b, Ctnnd2, Cfap263,
Ice2, Herpud1, Parm1, Lrrc75b, Atp1a1, AU040320, Cpeb1, Atcay, Retnla, Amd1, Gm6034, Irf5, Baat, Tmem54, Necab3, Adhfe1, Sv2a, Smim13, Cbx8, Atp6v0e, Pkd1, Slc25a1, Carnmt1, Slc39a6, Arhgef15,
Or9q2, Slc17a8, Hmbox1, Hspa8, Cdc25c, Or5ak23, Serpinb3a, Fah, Snupn, Mup7, Phf11, Lrrc38, Cst7, Alg8, Greb1l, Adam8, Mtrf1, Fbxo28, Fis1, Fli1, Sack1d, Clec4b1, Raly, Eps8l2, Wdr33,
Usp54, Rps4x, Wiz, Cald1, Il13, Nr1h4, Enah, Usp44, Bcl6b, Ube2v2, Rdh5, Wdr12, Uqcrc1, Bbs1, Slc25a34, Map3k6, Zfp300, Coq6, Aldoart1, Duoxa2, Ing3, Syt3, Myo7b, S100b, Khnyn,
Ces2e, Slc30a4, Gaa, Dlgap4, Hibch, Cnot2, Ptk2, Dnhd1, Ces2f, Pcmt1, Asf1b, Cdo1, Nfatc2, Lef1, Epg5, Klrg2, Nacc2, Ifit3b, Ppp4r3b, Trim59, Socs2, Gprc5c, Or5w12, Magea2, Riok1,
Unc45a, Nup155, St6galnac2, Ccr10, Rbms2, Cdkn2a, Tmem44, Cgn, Gramd1b, Pds5a, Kdm2b, Foxp1, Wdr77, Gm2a, Ctdsp1, Speer4c1, Nup50l, Prima1, Kcnj4, Zfp85, Pidd1, Ovol2, Pfdn6, Ranbp9, H2bc22,
Pex7, Swap70, Ptprq, Samhd1, Or2o1, Cand2, Hikeshi, Mapk14, Sgtb, Cst5, Blmh, Anp32b, Rpain, Oxnad1, Eid2, Nudt3, Chfr, Trpm7, Gm5431, Prss32, Anks1, Mtx2, Wdr72, Or2ag1b, Pik3c3,
B9d1, Usp4, Axdnd1, Lmo1, Ptgr3, Uqcc6, Fam111a, Fbxo45, Cic, Rorc, Morc2a, Donson, Ing1, Anp32e, Crxos, Hsf2, Sec61bl, Nr2c1, Omt2b, Otulinl, Slc20a2, Pip4k2a, Rsad1, Dok2, Dpcd,
Zbbx, Sorbs3, Accs, Eif1b, Gpr149, D3Ertd751e, Ppm1f, Ret, Vwa3b, Dock4, Ankrd37, Mlh3, Sppl2b, Tinagl1, Cdc6, Zfp799, Fads6, Ccl2, Spmip7, Upf3b, Spryd4, Ei24, Fntb, Ppif, Krtap9-3,
Sf3b2, Sdf2l1, Ppp1r3f, Vcl, Irgm2, Fscn1, Des, Steap1, Gkap1, Ptgds, Ddx51, Foxd4, Kcnc3, Pde6h, Trmt1l, Papss2, Adora1, Rnls, Igsf9, Sdhc, Fahd2a, Nckap5l, Cers4, Try5, Or5b118,
Tpr, Gm42420, Calhm5, Mapkap1, Krr1, Ptger2, Zfp995, Cst11, Gm5447, Abcg5, Lypd2, Grin3b, Dnajc28, Trav5-1, Rasgef1b, Igkv12-98, Zcchc9, Ulbp3, Cnn1, Smarcd3, Atp5pb, Aebp1, Cenatac, Gdf7, Gna15,
Nlgn1, Btbd6, Mcidas, E030030I06Rik, Stk3, Nrip3, Tnpo1, Gatad2a, Nherf2, Micu1, Rps6kl1, Ldc1, Plce1, Colec12, D2hgdh, Klk1b1, Bhmt, Ssx2ip, R3hcc1, Kifap3, Pcnt, Amacr, Sbf2, Pou4f3, Wnt4,
Ankrd60, Pudp, Dock11, Krt28, Emc1, Mcoln1, Btbd8, Sh3tc2, Igkc, Sft2d2, Sgk1, Clec12b, Dmrt3, Tap1, Cfap45, Klhl22, Scube1, Slc22a15, Gli2, Clec4a1, Galnt6, Vtcn1, Xrcc1, 4930513O06Rik, Cox16,
Krt32, Foxb1, Myh7b, Nyx, Macroh2a1, Sptssa, Tmem154, Spem2, Pycr3, Ankrd13b, Plekhm2, Spry1, Cdc50b, Kcnd1, Top6bl, Szt2, Brix1, Usp43, Ss18l1, 2010109A12Rik, Rgl3, Kif24, Rps21, Plekhf2, Rassf2,
Kcnn4, S1pr1, Dcps, Or4c3d, Gm14418, Usp20, Cacna1d, Gm17332, Podxl2, Col18a1, Ascl5, Fgf21, Mcu, Psmb5, P4hb, Raver2, Mtg1, Pura, Lzic, Fbxo24, Wls, Napepld, Hivep1, Ccdc87, Dnali1,
Vill, Mmp16, Fpr2, Zfp74, Msrb2, Tal1, Rbm4b, Eln, Rab11a, Cyp2c65, Socs5, Rnf24, Tmem247, Tpi1, Vmn2r77, Pus3, Adamts15, Sidt2, Rab11fip3, Or11g2, 3110018I06Rik, Spsb3, Alpl, Or2j6, D630011A20Rik,
Nelfb, Gm1110, Prkcb, Klra1, Ndufaf5, Cdc27, Rabl6, Utp14a, Fnbp1, Pclaf, Snx12, Dnaja4, Myg1, Zdhhc21, Btn2a2, Rffl, Sult1c2, Pcsk9, Coq8b, Calr4, Scn2b, Gm17535, Adgrb3, Axin1, Stxbp3,
Zfas1, Ankrd13a, Irak4, Ino80d, Epha2, Or10ak9, Hr, Apol10b, Myocd, Ddx55, Sh3pxd2b, Polg2, Dapl1, Neurod2, Ankrd2, Ccny, Rcn2, Cyp4v3, Rab38, Nfia, Sult3a1, S100a14, Tmtc1, Pcbp4, Dgkb,
Ccdc182, Ddr1, A830082N09Rik, Actr3b, Oas1a, Nectin4, Katna1, Shc2, Zdhhc8, Hsd3b2, Spa17, Ykt6, Ccm2l, Npr2, Dhx15, Atp5mg, Bcl9l, Myom2, Rft1, Tmem132e, Serbp1, Bnip2, Pax6, Cd248, Ncstn,
Ifi206, Fam131a, Rassf7, Metrnl, Pam, Asxl2, Cpn1, Fndc8, Prss43, Prrx1, Gm17604, Epha7, Nav1, Tfap4, Nubp2, Stpg3, Fam187a, Sult1b1, Ctns, Haus8, Supt6, Glipr2, Vma21, Tmco4, Xirp2,
Usf2, Cpz, Nt5m, Cyp2j12, Mamdc4, Grin3a, Sun1, Mcts2, Rtraf, Or5t17, Rpl39, Adam5, Insig2, Fbxo2, Eeig2, Hsd17b7, Irx6, Dnase1l1, Nme9, Gpx3, Gpatch1, Rfx4, Fbxl13, Rptn, Wdr47,
Krtap7-1, Aco2, Mrpl15, Aasdh, Zfp612, Cyth1, Tmcc1, Mecr, Lilra6, Mgat4a, Cystm1, Eif4ebp3, Rsph14, Arg1, M6pr, Kmo, Espnl, Aff4, Prl8a6, Als2cl, Sptbn4, Cetn2, Mrpl35, Mtfr1, Trim27,
Ccdc191, Suv39h1, Aebp2, Gm10964, Cnot6, Slc7a6os, Gca, Togaram2, Xxylt1, Sema4g, Snta1, Rictor, Amn, Rnpc3, Npy2r, Zbed3, Slco5a1, Itm2b, Ubd, Gmnc, Rnf208, Gm37389, Ift122, Pxk, Ip6k1,
Dgcr6, Srm, Snap91, Styxl1, Gabbr2, Hesx1, Lig3, Tnfrsf11a, Ier2, Elmo2, Zfp740, Fezf1, Igkv6-25, Fam240b, Sp140l2, Spanxn4, Cyc1, Trbv16, Pcsk4, Klf2, Tie1, Zfp68, Cxcr4, Trim8, Shisal2a,
Dnmt3a, Zfp35, Cenpk, Cldn13, Zfp871, Itga4, C1qtnf12, Fbxl14, Stk32a, Hmbs, Aqp11, Tbc1d9b, Isoc1, Or5ak25, BC025920, Grm4, Pitpnb, Vwa2, Or1n1, Ms4a14, Npw, Apool, Iws1, Nppc, Rabac1,
Tnnc2, Serpina1d, Mfsd2a, Ceacam11, Nfkbil1, Etfa, Man1a, Setd1a, Zfp941, Cfhr1, 2310033P09Rik, Tspyl5, Sptb, Emilin1, Abca8b, Thap2, Klf10, Hnrnph1, Tnfsf8, Eef1b2, Wnk4, Fam186a, Phf19, Stard4, Tmt1a3,
Bend5, Samd13, Dtx3, Chil5, Rnpep, Igkv4-55, 4930447C04Rik, Oprd1, Mtrr, Or8d1, Tacc1, Or8u8, Ankrd13d, Drc10, Hapln4, Pierce2, Foxn2, Adamts9, Cul5, Lyplal1, Rftn1, Metap1, Lrriq3, Med6, Rhoa,
Sub1, Hnmt, Trav4-4-dv10, Fgfr3, Tmem184a, Thoc7, Osbpl2, Hnrnph3, Slamf9, Pik3c2b, Dapp1, Mllt3, Gtpbp8, Vstm2a, Dgkq, H13, Milr1, Timm17b, Mzt1, Rufy3, Or2y11, Cimip2b, Mbnl2, Nt5c1a, Lyst,
Snx9, Scrt2, Tmem39a, Itsn2, Gm10283, Tmem151a, H2ac4, Uros, Ppp1r27, Clip3, Smoc1, Iqgap2, Skint10, H3-3a, Uimc1, Serpinb12, Fcsk, Pramel7, Prss30, Foxi3, Mtfp1, Ggnbp1, Papola, Dnajc5, Usp10,
Naa15, Bmal1, Csn1s2b, Sncb, Ifngr1, Atp6v0d2, Ippk, Adcy7, Chga, Dydc2, Cap2, Abcf1, Taf9, Irak3, Evx1, Gm11032, Bpnt1, Slc39a7, Wnk3, Stat3, Usp6nl, Irx2, Serpinb6d, Gm28230, Pramel30,
Cct8, Mmachc, Crmp1, Ap2b1, Gm28308, Dzank1, Impdh1, Scube2, Tpgs1, Ccdc8, Gm12258, Ctbp1, Capn9, Ptprf, Guca1b, Zkscan3, Aspn, Plscr1, Isca1, Rpia, Kif14, Bdkrb1, Atp5mj, H2-T22, Mtf1,
Sh3gl2, P2rx1, Six1, Recql, Sapcd1, Col1a2, Igfbp2, Rabif, Rnase11, Or5k1, Rnaseh2c, Zfp882, Copz2, C1qtnf9, Ncam2, Anapc4, Trdv1, Slc6a20b, Stom, Ap5m1, Canx, Cnst, Adipor2, Timp3, Zfp263,
Asb13, Tubb6, L3mbtl4, Mydgf, Ppic, Sarnp, Dact1, Prnd, Npy4r, Gprasp3, Khdc1c, Zfp954, Tnpo3, Flnb, Cd1d2, Asns, Sfta2, Tcaf2, Otop2, Lin7b, Ptpn13, Cox6b1, Srsf12, Mrgprh, Capn12,
Defb14, Cd93, Treml2, Usp26, Cgref1, Cpa2, Parp4, Cenpp, Lrrc40, Ttf2, Lsm10, Akr1b8, Gm29133, Tnfrsf1a, Akap1, Plscr2, Stard13, Slc7a1, Man2b2, Slc4a5, Sumo1, Slco1a6, Lrrc69, Tff2, Wdr27,
Reps2, Nrap, Mtmr14, Adcy1, Mtfr1l, Gfer, Npr3, Swt1, Tmc5, Defb48, Sult2a8, Emcn, Vwa1, Chp2, Gm9837, Cyp2c40, Tmem74b, Ptpn4, Atp8b4, Rab9, Ckm, Bcl11a, Rfx6, Sike1, Rad9a,
Fhl5, Tekt2, Nek1, Htra1, Slit1, Chrnb2, Ppp2r1b, D030025P21Rik, Zfp335, Sh3rf3, Nek4, Zfp808, Ank, Lamtor5, Foxn4, Ccdc7b, Sirt6, Prkaa1, Hoxb1, Cav1, Trh, Lrg1, Izumo2, Mslnl, Klrb1f,
Misp3, Tada2b, Pwwp4d, P2rx4, Arpc3, Rnasek, Glrx2, Stip1, Il31ra, Gm11146, Cyp2ab1, Baiap2, Rrm2b, Cdk14, Elmod1, Csnk1g2, Orm2, Tmc7, Lpin1, Cops2, Psd, Hddc2, Marchf10, Mrpl11, Mpo,
Btg2, Gimap4, Tceanc, Tmbim6, Cyp2c50, Adat1, Ier3ip1, Fxyd2, Rad17, Ctnnbip1, Polr2j, Eloc, Kdm5a, Coq5, Adcy9, Ift43, Snx30, Pcdhga11, Lipt1, Gm973, Lgals3, Rgl2, Lpin3, Foxh1, Tafa5,
Rbm47, Plxnb2, Gpha2, Gsta4, Prrc2b, Sh3d19, Tmem203, Ak4, Rpl38, AAdacl4fm3, Trip13, Il12rb1, Smpd3, Garin2, Zfp943, Derl2, Tlr13, Tsr1, Ifi202b, Pwwp3b, Gpd1l, Ighj1, Rusc2, Bahcc1, Cdcp2,
Adgrg7, Tmem222, Cdyl2, Tmem255b, Aasdhppt, Plpp1, Ints12, Nrxn1, Traj29, Drc2, Spring1, Bpifa2, Nostrin, Orm3, Mroh6, Or6c75, Apobec2, Nupr1, Arl5a, Hsf5, Naip6, Mki67, Ranbp1, Cfap73, Hhipl2,
Or9m1, Mthfd1l, Pprc1, Gm26965, Defb36, Usp22, Svep1, Dhx37, Ubqln1, Fndc1, Cby1, Bmp7, Sema3c, Mgme1, Tbcc, Wapl, Morn1, Scn4b, Pnpla8, Ccdc121rt3, Nckap1l, Gas7, Bcan, Mc1r, Laptm4a,
Trim24, Dusp14, Arid2, Gsk3b, Hpcal1, Tma7, Gm8297, Nlrp5, Cenpe, Prok2, Tmem86b, Myct1, H2-DMa, Ptpn18, Scgb2a2, Lrcol1, Slc22a5, Khdc4, Gck, Dhps, Ccdc170, Zfp998, Fbn2, Tmem125, Fbxo31,
Krt7, Mstn, Rhebl1, A530016L24Rik, Pigq, Grk1, Vwa8, Mcm6, E130116L18Rik, Grsf1, Carf, Serping1, Zkscan6, Eif1, Wdtc1, Chchd5, Gas6, Rpl8, Fxyd3, Csk, Fut4, Cimip2a, Ssxb14, Ston1, Mysm1,
Mlx, Zbtb46, Icosl, Arhgap32, Ak6, Rpl31, Cstdc2, Naa16, Fam170b, Dhx38, Nxf3, Eif1ax, Acp3, Ccdc17, Atoh1, Myo1a, Tab2, Polr3f, Aim2, Tmtc2, Ubxn1, Zfp970, Numbl, Samsn1, Mb21d2,
Or52r1b, Lratd2, Tmem131l, Ago4, Marchf5, Tada1, Las1l, Eif4e, Cyp1a1, Serpina3i, Shmt2, Ccdc9, Acap3, Vps33b, Trav9-4, Itpka, Sumo3, Zfp664, Tha1, Phf14, Zswim6, 4931422A03Rik, Chsy3, Met, Hrc,
S100a5, Zfp57, Slitrk3, Mxi1, Zfp395, Col5a1, Zfp810, Dynlt1, Cracr2b, Krabd5, Enkur, Rbm42, Fcor, Rasa1, Timm10, Txn2, Slc66a3, Erfe, Nudt1, Myrf, Lama4, Ifi35, Itsn1, Tlr12, Stx1a,
Pcdhb1, Cadps, Sfxn3, Gm9949, Hmox1, Tm4sf19, Taf5l, Slco2b1, Purb, Acsm2, Mat2b, Psrc1, Gabrp, Gtf3c1, Tnfaip8l3, Hyal2, Slc25a24, Vmn2r52, Npffr1, Dgkg, Vapa, Slc7a10, Glt1d1, Rpl5, Pitx1,
Ifnlr1, Nuak1, Rspo3, Asph, Ada, Itih4, Slc4a1, Nt5e, Atraid, Prpf8, Rabl2, Fam20b, Ggt1, Cenpq, Fbxo11, Pds5b, Poglut3, 1810062G17Rik, Or2d4, Polr3k, Gtf2h4, Tulp1, Gimap8, Brca1, Serpinh1,
Hars2, Zfp275, Hes2, Atp2c2, Arfgap2, Ackr3, Rpl13, S1pr2, Klf15, Ncam1, Hp1bp3, H2ac10, Rasa3, Gstm1, Lin28a, Bpifa5, Lbp, Clec9a, Shisal2b, Cd72, Trmt13, Fam234b, Lhx2, Pask, Cdk8
